Organism: Homo sapiens
Source: GenCC gene-disease validity submissions

Genes (1):
- NR3C1 (nuclear receptor subfamily 3 group C member 1): strong (autosomal dominant, Ambry Genetics); strong (autosomal dominant, Labcorp Genetics (formerly Invitae)) PMID:18697839 PMID:21042587; strong (autosomal dominant, Laboratory for Molecular Medicine); supportive (autosomal dominant, Orphanet) PMID:19933394 PMID:23076843; 1 more

Disease: glucocorticoid resistance
Identifier: MONDO:0014421
